Organism: Mus musculus
Source: TransmiR v3, ChIP-seq

Level 1: binding at a predicted promoter (211):
mmu-mir-101b mmu-mir-101c mmu-mir-103-2 mmu-mir-107 mmu-mir-10a mmu-mir-10b mmu-mir-1191a mmu-mir-1192 mmu-mir-1197 mmu-mir-1199 mmu-mir-12180 mmu-mir-12181 mmu-mir-12185 mmu-mir-12186 mmu-mir-12188 mmu-mir-12191 mmu-mir-12192 mmu-mir-12193 mmu-mir-12194 mmu-mir-12198 mmu-mir-12203 mmu-mir-12205 mmu-mir-1231 mmu-mir-1271 mmu-mir-128-2
mmu-mir-130c mmu-mir-132 mmu-mir-135b mmu-mir-146b mmu-mir-149 mmu-mir-151 mmu-mir-1843b mmu-mir-185 mmu-mir-1893 mmu-mir-1901 mmu-mir-1927 mmu-mir-1930 mmu-mir-1938 mmu-mir-193a mmu-mir-1945 mmu-mir-1960 mmu-mir-1962 mmu-mir-196b mmu-mir-1970b mmu-mir-1970c mmu-mir-204 mmu-mir-212 mmu-mir-218-2 mmu-mir-21a mmu-mir-21b
mmu-mir-26a-1 mmu-mir-26a-2 mmu-mir-26b mmu-mir-299a mmu-mir-3058 mmu-mir-3065 mmu-mir-3068 mmu-mir-3074-2 mmu-mir-3076 mmu-mir-3080 mmu-mir-3081 mmu-mir-3082 mmu-mir-3084-2 mmu-mir-3086 mmu-mir-3102 mmu-mir-3104 mmu-mir-3105 mmu-mir-3112 mmu-mir-32 mmu-mir-323 mmu-mir-329 mmu-mir-33 mmu-mir-338 mmu-mir-340 mmu-mir-3471-1
mmu-mir-3473d mmu-mir-3473e mmu-mir-3474 mmu-mir-34b mmu-mir-34c mmu-mir-3547 mmu-mir-378b mmu-mir-379 mmu-mir-380 mmu-mir-383 mmu-mir-3968 mmu-mir-411 mmu-mir-455 mmu-mir-486a mmu-mir-5098 mmu-mir-5104b mmu-mir-5106 mmu-mir-5119 mmu-mir-5124b mmu-mir-5126 mmu-mir-5128 mmu-mir-5130 mmu-mir-5131 mmu-mir-5135 mmu-mir-5136
mmu-mir-546 mmu-mir-551b mmu-mir-5615-1 mmu-mir-5616 mmu-mir-5620 mmu-mir-5621 mmu-mir-5627 mmu-mir-598 mmu-mir-6236 mmu-mir-6241 mmu-mir-6345 mmu-mir-6349 mmu-mir-6369 mmu-mir-6394 mmu-mir-6405 mmu-mir-6407 mmu-mir-6546 mmu-mir-672 mmu-mir-681 mmu-mir-687 mmu-mir-690 mmu-mir-6902 mmu-mir-6904 mmu-mir-6910 mmu-mir-6916
mmu-mir-6918 mmu-mir-692-2 mmu-mir-692-3 mmu-mir-6920 mmu-mir-6929 mmu-mir-693 mmu-mir-6930 mmu-mir-6932 mmu-mir-6939 mmu-mir-6940 mmu-mir-6941 mmu-mir-6943 mmu-mir-6948 mmu-mir-6951 mmu-mir-6956 mmu-mir-6957 mmu-mir-6964 mmu-mir-6975 mmu-mir-6976 mmu-mir-6989 mmu-mir-6991 mmu-mir-6993 mmu-mir-6994 mmu-mir-6995 mmu-mir-6996
mmu-mir-6999 mmu-mir-701 mmu-mir-702 mmu-mir-7021 mmu-mir-7023 mmu-mir-7027 mmu-mir-7030 mmu-mir-7041 mmu-mir-7042 mmu-mir-7044 mmu-mir-7046 mmu-mir-7047 mmu-mir-7048 mmu-mir-705 mmu-mir-7071 mmu-mir-7072 mmu-mir-7079 mmu-mir-708 mmu-mir-7087 mmu-mir-7089 mmu-mir-7117 mmu-mir-7119 mmu-mir-7212 mmu-mir-7216 mmu-mir-7225
mmu-mir-7226 mmu-mir-7227 mmu-mir-7235 mmu-mir-7239 mmu-mir-7240 mmu-mir-744 mmu-mir-7578 mmu-mir-758 mmu-mir-760 mmu-mir-762 mmu-mir-763 mmu-mir-7657 mmu-mir-7663 mmu-mir-7668 mmu-mir-7675 mmu-mir-7677 mmu-mir-7682 mmu-mir-7687 mmu-mir-7688 mmu-mir-804 mmu-mir-8091 mmu-mir-8094 mmu-mir-8097 mmu-mir-8101 mmu-mir-8109
mmu-mir-8111 mmu-mir-8112 mmu-mir-8113 mmu-mir-8114 mmu-mir-8120 mmu-mir-879 mmu-mir-9-2 mmu-mir-935 mmu-mir-9718 mmu-mir-9b-2 mmu-mir-9b-3

Level 2: binding at a promoter supported by high-throughput data (201):
mmu-mir-3087, mmu-mir-1942, mmu-mir-7670, mmu-mir-7650, mmu-mir-5709, mmu-mir-98, mmu-mir-6913, mmu-mir-128-1, mmu-mir-6988, mmu-mir-7018, mmu-mir-7061, mmu-mir-3101, mmu-mir-92a-2, mmu-mir-3066, mmu-mir-3618, mmu-mir-30c-1, mmu-mir-7008, mmu-mir-6947, mmu-mir-6990, mmu-mir-3067, mmu-mir-876, mmu-mir-7237, mmu-mir-1198, mmu-mir-3108, mmu-mir-6986,
mmu-mir-8119, mmu-mir-5123, mmu-mir-3077, mmu-mir-5618, mmu-mir-6984, mmu-mir-1967, mmu-mir-210, mmu-mir-1306, mmu-mir-342, mmu-mir-7082, mmu-mir-5617, mmu-mir-486b, mmu-mir-124-3, mmu-mir-3473a, mmu-mir-331, mmu-mir-6921, mmu-mir-1968, mmu-mir-6928, mmu-let-7f-2, mmu-mir-707, mmu-mir-719, mmu-mir-7065, mmu-mir-1982, mmu-mir-9769, mmu-mir-1668,
mmu-mir-148a, mmu-mir-9-3, mmu-mir-6933, mmu-mir-7020, mmu-mir-3106, mmu-mir-93, mmu-mir-6897, mmu-mir-106b, mmu-mir-7053, mmu-mir-7224, mmu-mir-1981, mmu-mir-1947, mmu-mir-19b-2, mmu-mir-6952, mmu-mir-3473f, mmu-mir-8107, mmu-mir-8102, mmu-mir-7060, mmu-mir-7068, mmu-mir-7057, mmu-mir-6967-1, mmu-mir-6353, mmu-mir-103-1, mmu-mir-7064, mmu-mir-29c,
mmu-mir-16-2, mmu-mir-8093, mmu-mir-6922, mmu-mir-1950, mmu-mir-5113, mmu-mir-6973b, mmu-mir-207, mmu-mir-6962, mmu-mir-7017, mmu-mir-3097, mmu-mir-6391, mmu-mir-30e, mmu-mir-6934, mmu-mir-1929, mmu-mir-7662, mmu-mir-363, mmu-mir-1934, mmu-mir-3095, mmu-mir-150, mmu-mir-6418, mmu-mir-7063, mmu-mir-7655, mmu-mir-8095, mmu-mir-8104, mmu-mir-3620,
mmu-mir-6402, mmu-mir-350, mmu-mir-7081, mmu-mir-7118, mmu-mir-6539, mmu-mir-7219, mmu-mir-375, mmu-mir-3092, mmu-mir-5125, mmu-mir-8106, mmu-mir-7033, mmu-mir-7038, mmu-mir-7006, mmu-mir-6901, mmu-mir-6900, mmu-mir-8108, mmu-mir-7a-1, mmu-mir-7080, mmu-mir-3103, mmu-mir-6998, mmu-mir-7032, mmu-mir-106a, mmu-mir-6335, mmu-let-7g, mmu-mir-1249,
mmu-mir-7005, mmu-mir-7084, mmu-mir-211, mmu-mir-25, mmu-mir-6926, mmu-mir-6538, mmu-mir-5710, mmu-mir-1190, mmu-mir-15b, mmu-mir-5101, mmu-mir-219a-2, mmu-mir-7056, mmu-mir-1247, mmu-mir-20b, mmu-mir-491, mmu-mir-3113, mmu-mir-3572, mmu-mir-7236, mmu-mir-3569, mmu-mir-6541, mmu-mir-7003, mmu-mir-872, mmu-mir-155, mmu-mir-6967-2, mmu-mir-877,
mmu-mir-5133, mmu-mir-6400, mmu-mir-7652, mmu-mir-697, mmu-mir-18b, mmu-mir-7036a, mmu-mir-7231, mmu-mir-6905, mmu-mir-6898, mmu-mir-7090, mmu-mir-3084-1, mmu-mir-6955, mmu-mir-7666, mmu-mir-6960, mmu-mir-6979, mmu-mir-5624, mmu-mir-3535, mmu-mir-335, mmu-mir-6958, mmu-mir-574, mmu-mir-709, mmu-mir-31, mmu-mir-153, mmu-mir-7115, mmu-mir-8098,
mmu-mir-1898, mmu-mir-7019, mmu-mir-7031, mmu-mir-5046, mmu-mir-7026, mmu-mir-873a, mmu-mir-186, mmu-mir-5623, mmu-mir-6997, mmu-mir-6371, mmu-mir-7052, mmu-mir-7243, mmu-mir-1931, mmu-mir-592, mmu-mir-29b-2, mmu-mir-5619, mmu-mir-7665, mmu-mir-704, mmu-mir-301a, mmu-mir-6936, mmu-mir-6899, mmu-mir-5622, mmu-mir-1948, mmu-mir-6946, mmu-mir-706,
mmu-mir-7024

Transcription factor: Tcf7 (transcription factor 7, T cell specific)
